Transcription factor: ETV3 (ETS variant transcription factor 3)
Species: Homo sapiens
Database: ChEA3 tissue library, endocrine glands
Content: genes co-expressed with the factor in samples of this tissue

Co-expressed genes (300):
SPAG1, ATF6, SCAF4, ELOVL4, MED1, STAG1, SYNJ1, DMRTA1, LEMD3, ADAM9, GATAD2B, SART3, SLC49A4, KDM5C, CD2AP, ATXN1L, FAM168B, SLK, DDX3X, SINHCAF, ACVR1B, SLC38A1, LMTK2, SHOC2, GPR75,
GLYR1, UBN1, MARCHF5, OSGIN2, STX3, TMBIM6, ZBTB21, OXSR1, TBC1D22B, RINT1, HMGXB3, ATP11B, PYGO1, POLR2B, PALS1, NCKAP1, LARP1B, KDM6B, PPP2R1B, PHF8, RELB, CLTC, AFTPH, PIEZO1, CAMSAP2,
FIRRM, TUFT1, SMG5, EPOP, SLC36A1, TRPM7, FBXO3, ZSWIM4, SLC9A6, FNIP2, FAM131B, DIAPH1, RELL2, TMEM185B, LRPPRC, NOP9, PRRC2B, NIPA1, MFAP3, SCYL2, ZNF823, MORC3, SLC41A2, RETREG1, FBXO28,
USP38, PPTC7, RAB11FIP5, ATP13A3, CHUK, DAPK3, ELL, RFK, HNRNPK, CREB5, HSPB8, KTN1, RAB3GAP1, ZNF175, SLC7A6OS, ASXL2, LAMP1, YPEL2, TRIP12, PEA15, MEX3C, ZBTB6, SYDE2, KPNA4, CHD3,
NDRG1, ZSCAN20, RP11-463D19.2, LAMA3, WASL, TAB2, AAGAB, EIF3A, LYSMD3, MTMR1, BBS7, RABEP1, ELF1, DIP2B, SLC71A2, TIGD6, WAC, SYNGR3, UBE2D1, ZNRF2P1, SCRN1, PIP4K2C, RPS6KA3, KDM6A, SLAIN2,
MMGT1, UBQLN1, PTN, MYO6, SNX12, TAF5, PAK2, CD164, GGN, GFM1, AL365181.1, ARSB, CLINT1, RAB3GAP2, NFIL3, SENP1, SLC37A3, RP11-45M22.4, ATP7B, CPEB2, CUL3, NFATC1, SLC38A12, IPO11, IP6K1,
PGAP6, ITGAV, SIX1, ZNF654, TOM1L1, RAPGEF1, MXD1, SRFBP1, DUSP3, CDKN2AIP, ARL13B, GPD2, RNF19B, AGFG1, DSG2, MAFK, LUZP1, IPMK, CBFB, GTF3C4, RANBP6, NFKB1, CCDC136, TXLNG, UGDH,
NFYA, SLC12A7, DHX40, RAB7A, RSPH4A, CCDC181, SGCB, BMI1, ILRUN, NEMP1, CANT1, EFL1, TRAPPC10, RBM19, PAWR, USP12, ALOXE3, SMCO3, EIF4H, RBFOX2, MCC, GBA1, GLRB, ARL8B, CGN,
SMG8, HEXB, CIPC, FUBP1, SKIL, SACK1G, RFC1, SON, CCDC93, RAB22A, STK26, MTREX, DIRAS1, MEF2D, ZNF670, VOPP1, REEP3, MICALL1, MEF2A, CRIM1, ROR1, TOMM40L, PREPL, GMIP, SERINC1,
SLC3A2, LGALS8, DOHH, SLC35A2, RCBTB1, PLEKHA8, CDC42SE1, PI4KA, TNFRSF12A, USP32, C1GALT1, KCTD9, FAM199X, RP11-187C18.3, LATS2, WWC2, CRACD, SMIM13, ZNF142, CCDC86, LRRC8E, DUSP8, DNAH10, LIMA1, SLC25A44,
HEATR1, BAZ1A, NUP153, CCDC186, SDAD1P1, SLC39A1, TMEM131, FBXO33, MBP, KIF5B, ZNF263, TEAD4, TAF4, IDS, NXPE2, SGK1, LIG4, KLHL24, SEC61A2, PICALM, OVGP1, LRP10, RB1CC1, FILIP1L, AP2B1,
PMEL, FOXO3B, ATP7A, RP11-603B24.2, VAMP7, TEAD1, GCNT1, PLXNA1, PANK3, UBE2Z, ARL8A, DHX36, PRDM10, OTUD4, ARHGAP35, ZDHHC23, GEM, MAPRE1, SMG6, CSGALNACT2, SYCP2L, RP11-761B3.1, SPSB1, GATA3, GPR176
